Organism: Mus musculus
Source: miEAA, GO Annotations indirect mature

microRNAs (10):
mmu-miR-200b-3p, mmu-miR-200c-3p, mmu-miR-26a-5p, mmu-miR-362-5p, mmu-miR-17-5p, mmu-miR-429-3p, mmu-miR-369-3p, mmu-miR-136-5p, mmu-miR-374b-5p, mmu-miR-539-5p

microRNA set: apical distal dendrite (GO:0150014)
